# excretory cell development variant

Organism: Caenorhabditis elegans
Source: WormBase phenotype annotations

Variations in the progression of a protokidney cell with an internal lumen that is suggested to collect and secrete salt solutions outward via the excretory sinus, over time from an initial condition to a later condition compared to control animals.

Genes whose perturbation gives this phenotype (6):
- axl-1 (Axin-like protein 1): (allele) WB:WBVar00250112; (allele) WB:WBVar00250320
- lag-1 (Suppressor of hairless protein homolog): (allele) WB:WBVar00241097
- lag-2 (Protein lag-2): (allele) WBPaper00039902; (allele) WB:WBVar00241099
- let-60 (Ras protein let-60): (allele) WBPaper00039902
- unc-116 (Kinesin heavy chain): (allele) WB:WBVar00144701
- unc-53 (Adapter protein unc-53;Calponin-homology (CH) domain-containing protein): (allele) WB:WBVar00143183

Identifier: WBPhenotype:0000857
Parent terms: is a excretory system development variant
